GO term: cyclin D3-CDK6 complex
Species: Macaca mulatta
Database: Gene Ontology annotations
Description: A protein complex consisting of cyclin D3 and cyclin-dependent kinase 6 (CDK6). Cyclins are characterized by periodicity in protein abundance throughout the cell cycle. Cyclin-dependent kinases represent a family of serine/threonine protein kinases that become active upon binding to a cyclin regulatory partner.
Identifier: GO:0097133
Parent terms: is a cyclin-dependent protein kinase holoenzyme complex
Aspect: cellular component
Evidence codes: IEA electronic annotation

Genes annotated directly (2):
- CDK6 (cyclin dependent kinase 6): part of, IEA
- CCND3 (cyclin D3): part of, IEA
